GO term: L27 domain binding
Species: Rattus norvegicus
Database: Gene Ontology annotations
Description: Binding to a L27 domain of a protein. L27 is composed of conserved negatively charged amino acids and a conserved aromatic amino acid. L27 domains can assemble proteins involved in signaling and establishment and maintenance of cell polarity into complexes by interacting in a heterodimeric manner.
Identifier: GO:0097016
Parent terms: is a protein domain specific binding
Aspect: molecular function
Evidence codes: IEA electronic annotation; ISO sequence orthology

Genes annotated directly (3):
- Dlg1 (discs large MAGUK scaffold protein 1): enables, ISO
- Lin7a (lin-7 cell polarity scaffold A): enables, ISO
- Lin7c (lin-7 cell polarity scaffold C): enables, IEA; ISO
